Class-switched memory B cell, Blood
Homo sapiens, CellMarker 2.0

Cell Ontology: CL:0000972
Papers: B-Cell Immunophenotyping to Predict Vaccination Outcome in the Immunocompromised - A Systematic Review. Frontiers in immunology 2021 (PMID 34557188)
Tissue: Blood
Condition: normal

Marker genes (2):
- CD19 (CD19 molecule): experiment (PMID 34557188)
- CD27 (CD27 molecule): experiment (PMID 34557188)
